Organism: Homo sapiens
Source: Orphanet rare diseases and associated genes

Associated genes (2):
- AP1B1 (adaptor related protein complex 1 subunit beta 1): disease-causing germline mutation(s) (loss of function), PMID:31630791
- AP1S1 (adaptor related protein complex 1 subunit sigma 1): disease-causing germline mutation(s) (loss of function), PMID:19057675

Disease: MEDNIK syndrome
A rare disorder of copper metabolism characterized by intellectual deficit, enteropathy, sensorineural hearing loss, peripheral neuropathy, lamellar and erythrodermic ichthyosis, and keratodermia.
Identifier: ORPHA:171851
Parent terms: is a Rare syndromic genetic deafness; is a Disorder of copper metabolism; is a Autosomal ichthyosis syndrome with prominent neurologic signs; is a Genetic erythrokeratoderma; is a Neurometabolic disease; is a Rare syndromic intellectual disability without multiple congenital anomalies/dysmorphic syndrome; is a Erythrokeratoderma
